mitochondrial DNA repair
Homo sapiens, Gene Ontology annotations

The process of restoring mitochondrial DNA after damage.

Identifier: GO:0043504
Parent terms: is a DNA repair; is a mitochondrial DNA metabolic process
Aspect: biological process
Evidence codes: IDA direct assay; IEA electronic annotation; IMP mutant phenotype; ISS sequence or structural similarity; TAS traceable author statement

Genes annotated directly (6):
- DNA2 (DNA replication helicase/nuclease 2): involved in, IDA PMID:19487465
- NEURL4 (neuralized E3 ubiquitin protein ligase 4): acts upstream of or within, IMP PMID:35157000 | involved in, IEA
- PRIMPOL (primase and DNA directed polymerase): involved in, ISS; IEA
- MGME1 (mitochondrial genome maintenance exonuclease 1): involved in, TAS PMID:23313956; IEA
- PARP1 (poly(ADP-ribose) polymerase 1): acts upstream of or within, IMP PMID:25378300
- LIG3 (DNA ligase 3): involved in, IMP PMID:21390132; IDA PMID:24674627; IEA
